AT5G61620 (part 1 of 2)
Arabidopsis thaliana, AGRIS AtRegNet

DAP-seq targets, PMID 27203113 (5635):
2-Cys Prx B, 3BETAHSD/D1, 3BETAHSD/D2, 4CL5, 4CL8, 5PTASE11, A/N-InvC, A/N-InvD, AAE1, AAE15, AAE2, AAE5, AAO2, AAO3, AAP1, AAP8, AAPT1, AARE, ABA1, ABA3, ABA4, ABAP1, ABCB18, ABCB22, ABCB4,
ABCC1, ABCC11, ABCC14, ABCF1, ABCG25, ABCG38, ABCG41, ABCG43, ABCG8, ABCI8, ABF2, ABF3, ABR1, ABS2, ACA2, ACA9, ACAT2, ACBP1, ACD6, ACDO1, ACHT4, ACHT5, ACL5, ACR11, ACR4,
ACS11, ACS5, ACS7, ACS9, ACT9, ACX1, ACX2, ACX3, ACX4, ADA2A, ADF2, ADF3, ADF5, ADF9, ADT5, AFB2, AFB5, AFH14, AFO, AFP3, AGF2, AGK2, AGL14, AGL18, AGL20,
AGL23, AGL31, AGL33, AGL41, AGL46, AGL6, AGL61, AGL62, AGL66, AGL71, AGL87, AGO1, AGO2, AGO3, AGO6, AGO7, AGP10, AGP14, AGP16, AGP20, AGP21, AGP25, AGP30, AGP40, AGP5,
AHL1, AHL19, AHL22, AHP2, AIF1, AIG1, AIL6, AILP1, AIM1, AIP3, AIR1, AIR9, AIRP1, AIRP2, AK-HSDH II, AL2, AL4, ALA1, ALAAT2, ALB1, ALB3, ALDH10A9, ALDH3H1, ALDH3I1, ALDH6B2,
ALG12, ALN, alpha-ADR, ALY2, ALY3, AMK2, AMR1, AMT1;2, AMY3, ANAC087, ANK, AOP3, AP4.3A, APC10, APC11, APC2, APE2, APG5, APG7, APG8H, APK, APK2B, APL4, APO1, APR1,
APS1, APT4, APTX, APX6, AR781, ARA1, ARABIDILLO-2, ARAC5, ARF1, ARF11, ARF16, ARF17, ARFA1D, ARFB1B, ARGAH1, ARI4, ARI8, ARK2, ARL, ARL2, ARLA1C, ARP1, ARP2, ARP6, arpc2b,
ARR11, ARR15, ARR3, ARR4, ARR9, ArRABA1h, ASA2, ASB1, ASD1, ASE1, ASL15, ASML2, AST91, AT-HSFA5, AT1G01170, AT1G01490, AT1G01500, AT1G01640, AT1G02270, AT1G02380, AT1G02460, AT1G02540, AT1G02550, AT1G02620, AT1G02890,
AT1G02952, AT1G02990, AT1G03010, AT1G03070, AT1G03103, AT1G03220, AT1G03320, AT1G03370, AT1G03457, AT1G03620, AT1G03700, AT1G03920, AT1G04280, AT1G04470, AT1G04555, AT1G04670, AT1G05060, AT1G05085, AT1G05136, AT1G05140, AT1G05291, AT1G05310, AT1G05380, AT1G05577, AT1G05770,
AT1G05805, AT1G05835, AT1G05990, AT1G06070, AT1G06148, AT1G06200, AT1G06210, AT1G06240, AT1G06360, AT1G06710, AT1G06890, AT1G06900, AT1G07040, AT1G07135, AT1G07280, AT1G07380, AT1G07700, AT1G07750, AT1G07760, AT1G07940, AT1G07985, AT1G08125, AT1G08230, AT1G08592, AT1G08800,
AT1G08985, AT1G09010, AT1G09060, AT1G09310, AT1G09410, AT1G09460, AT1G09500, AT1G09680, AT1G09690, AT1G09710, AT1G09890, AT1G10000, AT1G10150, AT1G10280, AT1G10310, AT1G10385, AT1G10400, AT1G10455, AT1G10682, AT1G10717, AT1G10740, AT1G10770, AT1G10980, AT1G11090, AT1G11230,
AT1G11240, AT1G11660, AT1G11670, AT1G11860, AT1G11920, AT1G11940, AT1G11960, AT1G12070, AT1G12080, AT1G12160, AT1G12190, AT1G12310, AT1G12320, AT1G12423, AT1G12440, AT1G12810, AT1G12870, AT1G13190, AT1G13195, AT1G13230, AT1G13240, AT1G13340, AT1G13370, AT1G13448, AT1G13608,
AT1G13635, AT1G13650, AT1G13720, AT1G13970, AT1G14048, AT1G14170, AT1G14205, AT1G14220, AT1G14230, AT1G14330, AT1G14340, AT1G14345, AT1G14450, AT1G14518, AT1G14580, AT1G14600, AT1G14730, AT1G14755, AT1G14930, AT1G14940, AT1G15010, AT1G15120, AT1G15290, AT1G15610, AT1G15640,
AT1G15650, AT1G15890, AT1G16000, AT1G16360, AT1G16450, AT1G16560, AT1G16680, AT1G16800, AT1G16840, AT1G16930, AT1G17147, AT1G17410, AT1G17545, AT1G17640, AT1G17665, AT1G17820, AT1G17850, AT1G17930, AT1G17960, AT1G18070, AT1G18240, AT1G18290, AT1G18382, AT1G18485, AT1G18780,
AT1G18810, AT1G18850, AT1G18990, AT1G19070, AT1G19200, AT1G19230, AT1G19340, AT1G19394, AT1G19396, AT1G19660, AT1G19860, AT1G19880, AT1G19960, AT1G20210, AT1G20300, AT1G20490, AT1G20550, AT1G20600, AT1G20640, AT1G20790, AT1G20795, AT1G20910, AT1G20967, AT1G20970, AT1G21010,
AT1G21020, AT1G21060, AT1G21070, AT1G21140, AT1G21370, AT1G21500, AT1G21520, AT1G21560, AT1G21580, AT1G21722, AT1G21830, AT1G21835, AT1G21920, AT1G22000, AT1G22010, AT1G22065, AT1G22110, AT1G22120, AT1G22160, AT1G22190, AT1G22290, AT1G22330, AT1G22480, AT1G22550, AT1G22630,
AT1G22885, AT1G23037, AT1G23040, AT1G23050, AT1G23100, AT1G23160, AT1G23230, AT1G23240, AT1G23390, AT1G23440, AT1G23570, AT1G24068, AT1G24130, AT1G24159, AT1G24267, AT1G24300, AT1G24310, AT1G24420, AT1G24480, AT1G24733, AT1G24938, AT1G25230, AT1G25275, AT1G25300, AT1G25570,
AT1G26170, AT1G26190, AT1G26450, AT1G26520, AT1G26550, AT1G26580, AT1G26610, AT1G26620, AT1G26680, AT1G26800, AT1G26815, AT1G26916, AT1G26930, AT1G27040, AT1G27213, AT1G27270, AT1G27670, AT1G27752, AT1G28080, AT1G28090, AT1G28180, AT1G28304, AT1G28307, AT1G28323, AT1G28350,
AT1G28540, AT1G28815, AT1G29000, AT1G29020, AT1G29060, AT1G29160, AT1G29220, AT1G29240, AT1G29480, AT1G29570, AT1G29640, AT1G29650, AT1G29660, AT1G29965, AT1G30070, AT1G30150, AT1G30200, AT1G30290, AT1G30320, AT1G30340, AT1G30350, AT1G30390, AT1G30470, AT1G30475, AT1G30540,
AT1G30670, AT1G30700, AT1G30814, AT1G30820, AT1G30830, AT1G30845, AT1G30880, AT1G31040, AT1G31072, AT1G31110, AT1G31240, AT1G31530, AT1G31660, AT1G31710, AT1G31760, AT1G31900, AT1G31910, AT1G31950, AT1G31990, AT1G32030, AT1G32040, AT1G32090, AT1G32160, AT1G32172, AT1G32190,
AT1G32250, AT1G32280, AT1G32360, AT1G32385, AT1G32460, AT1G32530, AT1G32580, AT1G32610, AT1G32670, AT1G32710, AT1G32730, AT1G32930, AT1G32975, AT1G33120, AT1G33130, AT1G33200, AT1G33250, AT1G33260, AT1G33360, AT1G33607, AT1G33660, AT1G33700, AT1G33760, AT1G33770, AT1G33785,
AT1G33813, AT1G33817, AT1G33850, AT1G34047, AT1G34160, AT1G34315, AT1G34545, AT1G34575, AT1G34590, AT1G34640, AT1G35050, AT1G35143, AT1G35146, AT1G35180, AT1G35190, AT1G35210, AT1G35242, AT1G35330, AT1G35410, AT1G35430, AT1G35465, AT1G35510, AT1G35535, AT1G35570, AT1G35590,
AT1G35614, AT1G35663, AT1G35710, AT1G35735, AT1G35740, AT1G35760, AT1G35770, AT1G35780, AT1G35790, AT1G35820, AT1G35890, AT1G35900, AT1G35940, AT1G35960, AT1G35970, AT1G35980, AT1G36010, AT1G36020, AT1G36060, AT1G36070, AT1G36185, AT1G36210, AT1G36220, AT1G36225, AT1G36250,
AT1G36305, AT1G36406, AT1G36450, AT1G36485, AT1G36510, AT1G36520, AT1G36570, AT1G36580, AT1G36675, AT1G36690, AT1G36700, AT1G36740, AT1G36880, AT1G36927, AT1G36936, AT1G36942, AT1G37030, AT1G37035, AT1G37037, AT1G37038, AT1G37057, AT1G37090, AT1G37100, AT1G37120, AT1G38065,
AT1G38140, AT1G39511, AT1G40091, AT1G40470, AT1G41720, AT1G41750, AT1G41770, AT1G41775, AT1G41835, AT1G41850, AT1G41920, AT1G42300, AT1G42350, AT1G42393, AT1G42410, AT1G42430, AT1G42440, AT1G42460, AT1G42490, AT1G42530, AT1G42580, AT1G42590, AT1G42635, AT1G42698, AT1G42700,
AT1G42727, AT1G42740, AT1G42852, AT1G42960, AT1G42980, AT1G43030, AT1G43040, AT1G43150, AT1G43270, AT1G43330, AT1G43387, AT1G43415, AT1G43502, AT1G43575, AT1G43630, AT1G43660, AT1G43665, AT1G43730, AT1G43760, AT1G43777, AT1G43781, AT1G43810, AT1G43820, AT1G43835, AT1G43997,
AT1G44045, AT1G44060, AT1G44191, AT1G44890, AT1G45015, AT1G45030, AT1G45140, AT1G45163, AT1G45545, AT1G46120, AT1G46336, AT1G47300, AT1G47320, AT1G47370, AT1G47380, AT1G47389, AT1G47450, AT1G47530, AT1G47570, AT1G47740, AT1G47765, AT1G47830, AT1G47860, AT1G47900, AT1G47910,
AT1G47940, AT1G47946, AT1G48010, AT1G48090, AT1G48095, AT1G48170, AT1G48280, AT1G48290, AT1G48330, AT1G48390, AT1G48460, AT1G48490, AT1G48610, AT1G48750, AT1G48810, AT1G48890, AT1G48990, AT1G49000, AT1G49170, AT1G49220, AT1G49260, AT1G49370, AT1G49475, AT1G49500, AT1G49650,
AT1G49730, AT1G49920, AT1G49940, AT1G50040, AT1G50050, AT1G50380, AT1G50410, AT1G50470, AT1G50630, AT1G50732, AT1G50930, AT1G50950, AT1G51080, AT1G51120, AT1G51130, AT1G51175, AT1G51230, AT1G51250, AT1G51320, AT1G51330, AT1G51400, AT1G51480, AT1G51570, AT1G51802, AT1G51810,
AT1G51820, AT1G51910, AT1G51970, AT1G52000, AT1G52090, AT1G52100, AT1G52130, AT1G52140, AT1G52155, AT1G52220, AT1G52325, AT1G52342, AT1G52600, AT1G52610, AT1G52696, AT1G52720, AT1G52810, AT1G52820, AT1G52860, AT1G53010, AT1G53035, AT1G53100, AT1G53163, AT1G53250, AT1G53285,
AT1G53400, AT1G53420, AT1G53543, AT1G53560, AT1G53760, AT1G53780, AT1G53980, AT1G54035, AT1G54200, AT1G54217, AT1G54240, AT1G54380, AT1G54410, AT1G54430, AT1G54450, AT1G54460, AT1G54860, AT1G54905, AT1G54950, AT1G54955, AT1G55160, AT1G55365, AT1G55470, AT1G55650, AT1G55660,
AT1G55680, AT1G56050, AT1G56100, AT1G56210, AT1G56220, AT1G56270, AT1G56300, AT1G56390, AT1G56418, AT1G56423, AT1G56480, AT1G56500, AT1G56530, AT1G56620, AT1G56675, AT1G56710, AT1G57600, AT1G57710, AT1G57720, AT1G57760, AT1G57775, AT1G57850, AT1G58025, AT1G58230, AT1G58265,
AT1G58310, AT1G58460, AT1G58590, AT1G58602, AT1G59535, AT1G59725, AT1G59740, AT1G59880, AT1G59920, AT1G60010, AT1G60060, AT1G60075, AT1G60150, AT1G60590, AT1G60670, AT1G60700, AT1G60750, AT1G60913, AT1G61080, AT1G61090, AT1G61093, AT1G61240, AT1G61255, AT1G61590, AT1G61660,
AT1G61667, AT1G61700, AT1G61710, AT1G61740, AT1G61750, AT1G61770, AT1G61790, AT1G61795, AT1G61840, AT1G61890, AT1G61900, AT1G61980, AT1G62301, AT1G62310, AT1G62320, AT1G62410, AT1G62422, AT1G62480, AT1G62510, AT1G62650, AT1G62870, AT1G63040, AT1G63105, AT1G63206, AT1G63210,
AT1G63295, AT1G63420, AT1G63430, AT1G63530, AT1G63540, AT1G63550, AT1G63590, AT1G63640, AT1G63660, AT1G63720, AT1G63730, AT1G63790, AT1G63850, AT1G63980, AT1G64035, AT1G64065, AT1G64107, AT1G64190, AT1G64250, AT1G64260, AT1G64330, AT1G64380, AT1G64385, AT1G64405, AT1G64490,
AT1G64563, AT1G64610, AT1G64628, AT1G64870, AT1G65010, AT1G65170, AT1G65200, AT1G65230, AT1G65270, AT1G65342, AT1G65485, AT1G65750, AT1G65760, AT1G65820, AT1G65845, AT1G65875, AT1G65985, AT1G66000, AT1G66060, AT1G66210, AT1G66220, AT1G66245, AT1G66290, AT1G66300, AT1G66310,
AT1G66345, AT1G66450, AT1G66460, AT1G66475, AT1G66540, AT1G66790, AT1G67120, AT1G67190, AT1G67270, AT1G67310, AT1G67328, AT1G67340, AT1G67420, AT1G67580, AT1G67750, AT1G67785, AT1G67800, AT1G67865, AT1G68110, AT1G68140, AT1G68160, AT1G68220, AT1G68250, AT1G68360, AT1G68400,
AT1G68470, AT1G68490, AT1G68500, AT1G68526, AT1G68580, AT1G68710, AT1G69070, AT1G69090, AT1G69160, AT1G69190, AT1G69480, AT1G69485, AT1G69510, AT1G69526, AT1G69610, AT1G69790, AT1G69910, AT1G69981, AT1G70000, AT1G70010, AT1G70190, AT1G70200, AT1G70400, AT1G70420, AT1G70430,
AT1G70505, AT1G70518, AT1G70550, AT1G70680, AT1G70720, AT1G70770, AT1G70780, AT1G70782, AT1G70790, AT1G70900, AT1G70960, AT1G70990, AT1G71000, AT1G71250, AT1G71695, AT1G71710, AT1G71865, AT1G71866, AT1G71870, AT1G71970, AT1G71980, AT1G72010, AT1G72060, AT1G72070, AT1G72200,
AT1G72640, AT1G72780, AT1G72820, AT1G73110, AT1G73200, AT1G73210, AT1G73390, AT1G73480, AT1G73710, AT1G73750, AT1G73810, AT1G73850, AT1G73920, AT1G74070, AT1G74470, AT1G74490, AT1G74545, AT1G74830, AT1G75090, AT1G75180, AT1G75210, AT1G75260, AT1G75360, AT1G75370, AT1G75460,
AT1G75490, AT1G75550, AT1G75590, AT1G75810, AT1G75960, AT1G75970, AT1G76050, AT1G76110, AT1G76140, AT1G76185, AT1G76230, AT1G76405, AT1G76590, AT1G76600, AT1G76640, AT1G76728, AT1G76770, AT1G76810, AT1G76820, AT1G76870, AT1G76980, AT1G77040, AT1G77655, AT1G77660, AT1G77700,
AT1G77730, AT1G77750, AT1G77885, AT1G77932, AT1G77992, AT1G78010, AT1G78095, AT1G78170, AT1G78265, AT1G78450, AT1G78476, AT1G78720, AT1G78740, AT1G78760, AT1G78820, AT1G78830, AT1G78850, AT1G78890, AT1G78910, AT1G78930, AT1G79020, AT1G79060, AT1G79245, AT1G79480, AT1G79520,
AT1G80000, AT1G80133, AT1G80720, AT1G80750, AT1G80780, AT1G80950, AT1G80970, AT2G01023, AT2G01050, AT2G01220, AT2G01250, AT2G01330, AT2G01422, AT2G01440, AT2G01580, AT2G01810, AT2G01818, AT2G01840, AT2G01900, AT2G02050, AT2G02160, AT2G02440, AT2G02590, AT2G02670, AT2G02835,
AT2G02840, AT2G03040, AT2G03100, AT2G03240, AT2G03280, AT2G03290, AT2G03330, AT2G03410, AT2G03630, AT2G03650, AT2G03660, AT2G03750, AT2G03821, AT2G03900, AT2G03910, AT2G03933, AT2G03950, AT2G03955, AT2G03972, AT2G04047, AT2G04060, AT2G04063, AT2G04100, AT2G04170, AT2G04190,
AT2G04250, AT2G04280, AT2G04305, AT2G04360, AT2G04400, AT2G04490, AT2G04540, AT2G04570, AT2G04580, AT2G04690, AT2G04750, AT2G04770, AT2G04790, AT2G04795, AT2G04810, AT2G04820, AT2G04910, AT2G05020, AT2G05030, AT2G05090, AT2G05190, AT2G05220, AT2G05230, AT2G05270, AT2G05280,
AT2G05290, AT2G05320, AT2G05330, AT2G05350, AT2G05410, AT2G05500, AT2G05530, AT2G05590, AT2G05600, AT2G05640, AT2G05642, AT2G05645, AT2G05690, AT2G05700, AT2G05752, AT2G05780, AT2G05801, AT2G05935, AT2G05950, AT2G06166, AT2G06180, AT2G06270, AT2G06285, AT2G06296, AT2G06420,
AT2G06500, AT2G06720, AT2G06822, AT2G06840, AT2G06845, AT2G06870, AT2G06875, AT2G06880, AT2G06902, AT2G06906, AT2G06908, AT2G06912, AT2G06922, AT2G07090, AT2G07110, AT2G07170, AT2G07190, AT2G07200, AT2G07212, AT2G07230, AT2G07240, AT2G07290, AT2G07310, AT2G07320, AT2G07330,
AT2G07360, AT2G07365, AT2G07420, AT2G07460, AT2G07510, AT2G07530, AT2G07540, AT2G07590, AT2G07600, AT2G07635, AT2G07780, AT2G07788, AT2G07789, AT2G08986, AT2G09388, AT2G09820, AT2G09838, AT2G09850, AT2G10030, AT2G10110, AT2G10130, AT2G10190, AT2G10253, AT2G10260, AT2G10430,
AT2G10450, AT2G10555, AT2G10605, AT2G10710, AT2G10840, AT2G10870, AT2G10910, AT2G10921, AT2G10940, AT2G10950, AT2G10975, AT2G10980, AT2G11010, AT2G11030, AT2G11165, AT2G11166, AT2G11190, AT2G11235, AT2G11320, AT2G11410, AT2G11462, AT2G11530, AT2G11600, AT2G11610, AT2G11630,
AT2G11640, AT2G11660, AT2G11690, AT2G11720, AT2G11778, AT2G11820, AT2G11830, AT2G11851, AT2G11891, AT2G11940, AT2G12325, AT2G12340, AT2G12385, AT2G12405, AT2G12440, AT2G12461, AT2G12462, AT2G12470, AT2G12560, AT2G12580, AT2G12590, AT2G12646, AT2G12650, AT2G12720, AT2G12730,
AT2G12870, AT2G12890, AT2G12910, AT2G13115, AT2G13116, AT2G13118, AT2G13142, AT2G13150, AT2G13240, AT2G13270, AT2G13280, AT2G13410, AT2G13460, AT2G13480, AT2G13490, AT2G13510, AT2G13520, AT2G13530, AT2G13542, AT2G13547, AT2G13580, AT2G13590, AT2G13700, AT2G13706, AT2G13720,
AT2G13740, AT2G13770, AT2G13830, AT2G13840, AT2G13851, AT2G14040, AT2G14045, AT2G14130, AT2G14190, AT2G14200, AT2G14290, AT2G14420, AT2G14570, AT2G14600, AT2G14640, AT2G14650, AT2G14760, AT2G14793, AT2G14843, AT2G14880, AT2G14930, AT2G14950, AT2G15017, AT2G15150, AT2G15240,
AT2G15280, AT2G15340, AT2G15360, AT2G15380, AT2G15410, AT2G15440, AT2G15500, AT2G15510, AT2G15560, AT2G15710, AT2G15740, AT2G15750, AT2G15780, AT2G15815, AT2G15900, AT2G15950, AT2G16015, AT2G16016, AT2G16019, AT2G16050, AT2G16140, AT2G16190, AT2G16250, AT2G16380, AT2G16460,
AT2G16490, AT2G16505, AT2G16560, AT2G16586, AT2G16592, AT2G16690, AT2G16710, AT2G16750, AT2G16760, AT2G16900, AT2G16940, AT2G17033, AT2G17060, AT2G17110, AT2G17115, AT2G17477, AT2G17540, AT2G17660, AT2G17680, AT2G17880, AT2G17920, AT2G17960, AT2G18180, AT2G18490, AT2G18670,
AT2G18840, AT2G18900, AT2G19090, AT2G19100, AT2G19160, AT2G19200, AT2G19290, AT2G19380, AT2G19390, AT2G19400, AT2G19460, AT2G19582, AT2G19700, AT2G19780, AT2G19806, AT2G19840, AT2G19960, AT2G20010, AT2G20050, AT2G20080, AT2G20280, AT2G20400, AT2G20515, AT2G20670, AT2G20930,
AT2G21110, AT2G21120, AT2G21185, AT2G21187, AT2G21385, AT2G21420, AT2G21530, AT2G21580, AT2G21640, AT2G21905, AT2G22088, AT2G22145, AT2G22230, AT2G22270, AT2G22320, AT2G22335, AT2G22350, AT2G22360, AT2G22420, AT2G22482, AT2G22660, AT2G22690, AT2G22790, AT2G22821, AT2G22880,
AT2G22890, AT2G22955, AT2G23020, AT2G23067, AT2G23093, AT2G23120, AT2G23440, AT2G23755, AT2G23790, AT2G23840, AT2G23870, AT2G23890, AT2G23900, AT2G23910, AT2G23970, AT2G24140, AT2G24205, AT2G24240, AT2G24330, AT2G24340, AT2G24350, AT2G24530, AT2G24550, AT2G24560, AT2G24670,
AT2G24693, AT2G24696, AT2G24750, AT2G24761, AT2G24800, AT2G24830, AT2G24880, AT2G24950, AT2G25030, AT2G25185, AT2G25200, AT2G25390, AT2G25482, AT2G25687, AT2G25697, AT2G25730, AT2G25760, AT2G25780, AT2G25800, AT2G25910, AT2G26030, AT2G26090, AT2G26100, AT2G26120, AT2G26160,
AT2G26340, AT2G26695, AT2G26800, AT2G26940, AT2G27060, AT2G27080, AT2G27200, AT2G27315, AT2G27340, AT2G27375, AT2G27430, AT2G27500, AT2G27535, AT2G27700, AT2G27720, AT2G27730, AT2G27740, AT2G27770, AT2G27780, AT2G27870, AT2G27930, AT2G27950, AT2G28053, AT2G28120, AT2G28220,
AT2G28310, AT2G28320, AT2G28360, AT2G28400, AT2G28426, AT2G28580, AT2G28605, AT2G28671, AT2G28680, AT2G28720, AT2G28870, AT2G28970, AT2G29070, AT2G29180, AT2G29280, AT2G29300, AT2G29660, AT2G29679, AT2G29910, AT2G29930, AT2G30020, AT2G30350, AT2G30380, AT2G30530, AT2G30600,
AT2G30660, AT2G30710, AT2G30740, AT2G31005, AT2G31035, AT2G31080, AT2G31141, AT2G31410, AT2G31670, AT2G31690, AT2G31720, AT2G31730, AT2G31820, AT2G31850, AT2G31990, AT2G32179, AT2G32280, AT2G32360, AT2G32450, AT2G32470, AT2G32500, AT2G32550, AT2G32580, AT2G32820, AT2G33006,
AT2G33160, AT2G33250, AT2G33300, AT2G33430, AT2G33707, AT2G33830, AT2G33930, AT2G34000, AT2G34185, AT2G34190, AT2G34200, AT2G34240, AT2G34310, AT2G34370, AT2G34510, AT2G34610, AT2G34620, AT2G34655, AT2G34730, AT2G34835, AT2G34970, AT2G35070, AT2G35080, AT2G35140, AT2G35155,
AT2G35170, AT2G35220, AT2G35360, AT2G35382, AT2G35390, AT2G35680, AT2G35795, AT2G35850, AT2G35900, AT2G36240, AT2G36261, AT2G36500, AT2G36540, AT2G36700, AT2G36770, AT2G36810, AT2G36835, AT2G36860, AT2G36895, AT2G36916, AT2G37035, AT2G37110, AT2G37140, AT2G37160, AT2G37370,
AT2G37435, AT2G37470, AT2G37478, AT2G37480, AT2G37520, AT2G37530, AT2G37585, AT2G37600, AT2G37700, AT2G37730, AT2G37840, AT2G37900, AT2G38000, AT2G38010, AT2G38240, AT2G38300, AT2G38410, AT2G38500, AT2G38570, AT2G38646, AT2G38695, AT2G38870, AT2G38950, AT2G39210, AT2G39320,
AT2G39360, AT2G39400, AT2G39710, AT2G39782, AT2G39805, AT2G39920, AT2G40004, AT2G40008, AT2G40110, AT2G40116, AT2G40240, AT2G40360, AT2G40435, AT2G40460, AT2G40500, AT2G40510, AT2G40530, AT2G40570, AT2G40680, AT2G40815, AT2G40955, AT2G41150, AT2G41250, AT2G41270, AT2G41390,
AT2G41410, AT2G41450, AT2G41570, AT2G41580, AT2G41610, AT2G41670, AT2G41730, AT2G41760, AT2G41790, AT2G41905, AT2G41930, AT2G42030, AT2G42130, AT2G42140, AT2G42150, AT2G42390, AT2G42460, AT2G42640, AT2G42650, AT2G42660, AT2G42720, AT2G42780, AT2G42835, AT2G42885, AT2G42900,
AT2G42955, AT2G42960, AT2G42970, AT2G43030, AT2G43220, AT2G43261, AT2G43371, AT2G43470, AT2G43490, AT2G43535, AT2G43610, AT2G43630, AT2G43795, AT2G43850, AT2G44065, AT2G44200, AT2G44360, AT2G44430, AT2G44730, AT2G44920, AT2G45090, AT2G45220, AT2G45530, AT2G45590, AT2G45700,
AT2G45850, AT2G46360, AT2G46375, AT2G46550, AT2G46662, AT2G46930, AT2G46995, AT2G47120, AT2G47150, AT2G47330, AT2G47570, AT2G48000, AT3G01015, AT3G01085, AT3G01175, AT3G01190, AT3G01230, AT3G01260, AT3G01316, AT3G01322, AT3G01410, AT3G01430, AT3G01560, AT3G01690, AT3G01750,
AT3G01790, AT3G01961, AT3G02080, AT3G02490, AT3G02555, AT3G02645, AT3G02750, AT3G02760, AT3G03000, AT3G03060, AT3G03210, AT3G03230, AT3G03360, AT3G03440, AT3G03620, AT3G03726, AT3G03776, AT3G03790, AT3G03852, AT3G03855, AT3G03870, AT3G03880, AT3G04000, AT3G04184, AT3G04330,
AT3G04350, AT3G04560, AT3G04721, AT3G05150, AT3G05152, AT3G05155, AT3G05160, AT3G05415, AT3G05500, AT3G05670, AT3G05675, AT3G05685, AT3G05730, AT3G05810, AT3G05830, AT3G05910, AT3G05950, AT3G06000, AT3G06070, AT3G06160, AT3G06240, AT3G06330, AT3G06435, AT3G06545, AT3G06600,
AT3G06840, AT3G06868, AT3G07030, AT3G07070, AT3G07270, AT3G07320, AT3G07350, AT3G07450, AT3G07550, AT3G07660, AT3G07690, AT3G07850, AT3G08505, AT3G08740, AT3G08930, AT3G09020, AT3G09032, AT3G09140, AT3G09250, AT3G09310, AT3G09375, AT3G09700, AT3G09830, AT3G09863, AT3G09990,
AT3G10116, AT3G10120, AT3G10290, AT3G10310, AT3G10320, AT3G10610, AT3G10840, AT3G10970, AT3G10986, AT3G11000, AT3G11160, AT3G11210, AT3G11250, AT3G11385, AT3G11415, AT3G11470, AT3G11690, AT3G11780, AT3G11870, AT3G11964, AT3G12260, AT3G12460, AT3G12830, AT3G12835, AT3G12850,
AT3G12880, AT3G12940, AT3G12977, AT3G13040, AT3G13061, AT3G13062, AT3G13120, AT3G13140, AT3G13260, AT3G13350, AT3G13370, AT3G13403, AT3G13430, AT3G13433, AT3G13435, AT3G13500, AT3G13580, AT3G13662, AT3G13740, AT3G13760, AT3G13800, AT3G13900, AT3G13950, AT3G14120, AT3G14190,
AT3G14240, AT3G14260, AT3G14431, AT3G14460, AT3G14670, AT3G14981, AT3G15040, AT3G15055, AT3G15115, AT3G15160, AT3G15220, AT3G15260, AT3G15450, AT3G15530, AT3G15570, AT3G15600, AT3G15630, AT3G15650, AT3G15710, AT3G15770, AT3G15900, AT3G16020, AT3G16175, AT3G16220, AT3G16280,
AT3G16350, AT3G16560, AT3G16580, AT3G16680, AT3G16780, AT3G16800, AT3G16820, AT3G17070, AT3G17130, AT3G17340, AT3G17350, AT3G17365, AT3G17430, AT3G17520, AT3G17570, AT3G17800, AT3G17845, AT3G18170, AT3G18260, AT3G18282, AT3G18450, AT3G18760, AT3G19070, AT3G19200, AT3G19240,
AT3G19360, AT3G19520, AT3G19530, AT3G19540, AT3G19615, AT3G19660, AT3G19890, AT3G19920, AT3G20200, AT3G20240, AT3G20362, AT3G20380, AT3G20530, AT3G20541, AT3G20610, AT3G20720, AT3G20790, AT3G21000, AT3G21010, AT3G21330, AT3G21390, AT3G21400, AT3G21460, AT3G21465, AT3G21481,
AT3G21570, AT3G21650, AT3G21710, AT3G22183, AT3G22210, AT3G22230, AT3G22240, AT3G22430, AT3G22470, AT3G22530, AT3G22550, AT3G22570, AT3G22845, AT3G22910, AT3G22961, AT3G22968, AT3G22970, AT3G22980, AT3G23080, AT3G23160, AT3G23260, AT3G23270, AT3G23310, AT3G23350, AT3G23470,
AT3G23480, AT3G23620, AT3G23645, AT3G23650, AT3G23860, AT3G23880, AT3G23950, AT3G23970, AT3G24030, AT3G24060, AT3G24190, AT3G24200, AT3G24216, AT3G24250, AT3G24360, AT3G24465, AT3G24518, AT3G24542, AT3G24612, AT3G24870, AT3G25290, AT3G25480, AT3G25590, AT3G25610, AT3G25700,
AT3G25725, AT3G25790, AT3G25805, AT3G25880, AT3G25910, AT3G25990, AT3G26000, AT3G26486, AT3G26490, AT3G26511, AT3G26539, AT3G26560, AT3G26590, AT3G26605, AT3G26720, AT3G26730, AT3G26747, AT3G26782, AT3G26855, AT3G26920, AT3G27140, AT3G27210, AT3G27270, AT3G27325, AT3G27410,
AT3G27425, AT3G27450, AT3G27550, AT3G27590, AT3G27680, AT3G27870, AT3G27884, AT3G27950, AT3G27965, AT3G27968, AT3G28040, AT3G28190, AT3G28216, AT3G28220, AT3G28260, AT3G28270, AT3G28295, AT3G28350, AT3G28370, AT3G28400, AT3G28440, AT3G28450, AT3G28480, AT3G28540, AT3G28600,
AT3G28700, AT3G28705, AT3G28710, AT3G28715, AT3G28770, AT3G28820, AT3G28850, AT3G28855, AT3G28870, AT3G28880, AT3G28900, AT3G28915, AT3G28923, AT3G28990, AT3G29010, AT3G29037, AT3G29075, AT3G29120, AT3G29140, AT3G29156, AT3G29185, AT3G29187, AT3G29220, AT3G29240, AT3G29255,
AT3G29265, AT3G29270, AT3G29280, AT3G29300, AT3G29340, AT3G29410, AT3G29420, AT3G29515, AT3G29572, AT3G29633, AT3G29639, AT3G29720, AT3G29736, AT3G29772, AT3G29773, AT3G29774, AT3G29792, AT3G29800, AT3G29805, AT3G29820, AT3G29970, AT3G30110, AT3G30145, AT3G30147, AT3G30160,
AT3G30170, AT3G30183, AT3G30190, AT3G30213, AT3G30240, AT3G30250, AT3G30370, AT3G30388, AT3G30390, AT3G30391, AT3G30393, AT3G30570, AT3G30580, AT3G30582, AT3G30685, AT3G30705, AT3G30708, AT3G30712, AT3G30716, AT3G30718, AT3G30737, AT3G30745, AT3G30747, AT3G30769, AT3G30800,
AT3G30805, AT3G30814, AT3G30836, AT3G30843, AT3G30845, AT3G30847, AT3G30867, AT3G31312, AT3G31317, AT3G31365, AT3G31373, AT3G31400, AT3G31420, AT3G31510, AT3G31630, AT3G31905, AT3G31908, AT3G31940, AT3G32040, AT3G32360, AT3G32387, AT3G32389, AT3G32960, AT3G32975, AT3G33055,
AT3G33058, AT3G33070, AT3G33080, AT3G33082, AT3G33121, AT3G33130, AT3G33148, AT3G33205, AT3G33528, AT3G33565, AT3G33575, AT3G41979, AT3G42047, AT3G42090, AT3G42115, AT3G42140, AT3G42190, AT3G42200, AT3G42206, AT3G42250, AT3G42316, AT3G42320, AT3G42380, AT3G42390, AT3G42430,
AT3G42440, AT3G42450, AT3G42460, AT3G42475, AT3G42553, AT3G42557, AT3G42570, AT3G42626, AT3G42680, AT3G42710, AT3G42714, AT3G42719, AT3G42720, AT3G42780, AT3G42791, AT3G42796, AT3G42798, AT3G42800, AT3G42806, AT3G42810, AT3G42820, AT3G42900, AT3G42922, AT3G42924, AT3G43025,
AT3G43110, AT3G43120, AT3G43175, AT3G43200, AT3G43220, AT3G43240, AT3G43260, AT3G43310, AT3G43352, AT3G43410, AT3G43420, AT3G43430, AT3G43442, AT3G43490, AT3G43520, AT3G43540, AT3G43573, AT3G43575, AT3G43583, AT3G43622, AT3G43684, AT3G43710, AT3G43722, AT3G43740, AT3G43750,
AT3G43825, AT3G43826, AT3G43832, AT3G43835, AT3G43850, AT3G43863, AT3G43870, AT3G43900, AT3G43910, AT3G44006, AT3G44070, AT3G44080, AT3G44093, AT3G44096, AT3G44215, AT3G44240, AT3G44262, AT3G44326, AT3G44330, AT3G44450, AT3G44610, AT3G44670, AT3G44690, AT3G44710, AT3G44713,
AT3G44716, AT3G44793, AT3G44800, AT3G44810, AT3G44935, AT3G44960, AT3G44970, AT3G44980, AT3G45180, AT3G45190, AT3G45242, AT3G45245, AT3G45248, AT3G45252, AT3G45253, AT3G45260, AT3G45270, AT3G45275, AT3G45520, AT3G45570, AT3G45990, AT3G46080, AT3G46086, AT3G46240, AT3G46260,
AT3G46270, AT3G46280, AT3G46360, AT3G46370, AT3G46480, AT3G46610, AT3G46700, AT3G46840, AT3G46850, AT3G46901, AT3G46920, AT3G46930, AT3G46960, AT3G47180, AT3G47200, AT3G47210, AT3G47230, AT3G47250, AT3G47341, AT3G47480, AT3G47800, AT3G47836, AT3G47875, AT3G48185, AT3G48210,
AT3G48275, AT3G48510, AT3G48570, AT3G48640, AT3G48710, AT3G48770, AT3G48820, AT3G48940, AT3G48960, AT3G49020, AT3G49070, AT3G49200, AT3G49220, AT3G49307, AT3G49320, AT3G49400, AT3G49440, AT3G49450, AT3G49490, AT3G49601, AT3G49610, AT3G49640, AT3G49720, AT3G49770, AT3G49790,
AT3G49810, AT3G50020, AT3G50022, AT3G50160, AT3G50300, AT3G50337, AT3G50560, AT3G50651, AT3G50690, AT3G50720, AT3G50755, AT3G50990, AT3G51010, AT3G51020, AT3G51057, AT3G51090, AT3G51110, AT3G51150, AT3G51180, AT3G51230, AT3G51250, AT3G51325, AT3G51370, AT3G51700, AT3G51750,
AT3G51930, AT3G52050, AT3G52060, AT3G52120, AT3G52510, AT3G52520, AT3G52870, AT3G52941, AT3G53010, AT3G53040, AT3G53190, AT3G53330, AT3G53365, AT3G53550, AT3G53611, AT3G53770, AT3G53950, AT3G53990, AT3G54130, AT3G54210, AT3G54290, AT3G54440, AT3G54450, AT3G54460, AT3G54500,
AT3G54550, AT3G54790, AT3G54802, AT3G54925, AT3G55070, AT3G55080, AT3G55430, AT3G55520, AT3G55550, AT3G55573, AT3G55677, AT3G55840, AT3G55940, AT3G55960, AT3G56080, AT3G56280, AT3G56320, AT3G56360, AT3G56480, AT3G56580, AT3G56880, AT3G57160, AT3G57280, AT3G57310, AT3G57320,
AT3G57340, AT3G57460, AT3G57470, AT3G57750, AT3G57810, AT3G57880, AT3G57950, AT3G57970, AT3G58030, AT3G58035, AT3G58140, AT3G58320, AT3G58390, AT3G58430, AT3G58510, AT3G58570, AT3G58660, AT3G58690, AT3G58730, AT3G58820, AT3G58880, AT3G58900, AT3G58910, AT3G58940, AT3G59020,
AT3G59040, AT3G59070, AT3G59110, AT3G59120, AT3G59160, AT3G59180, AT3G59250, AT3G59290, AT3G59300, AT3G59480, AT3G59580, AT3G59620, AT3G59670, AT3G59730, AT3G59940, AT3G60070, AT3G60090, AT3G60110, AT3G60340, AT3G60370, AT3G60520, AT3G60540, AT3G60647, AT3G60680, AT3G60760,
AT3G60790, AT3G60910, AT3G60972, AT3G61389, AT3G61500, AT3G61770, AT3G61900, AT3G62010, AT3G62060, AT3G62070, AT3G62080, AT3G62450, AT3G62550, AT3G62570, AT3G62580, AT3G62620, AT3G62725, AT3G62930, AT3G62940, AT3G62950, AT3G66654, AT4G00225, AT4G00232, AT4G00238, AT4G00250,
AT4G00305, AT4G00420, AT4G00600, AT4G00695, AT4G00780, AT4G00985, AT4G00990, AT4G01000, AT4G01090, AT4G01130, AT4G01270, AT4G01290, AT4G01330, AT4G01335, AT4G01455, AT4G01460, AT4G01515, AT4G01516, AT4G01600, AT4G01760, AT4G01930, AT4G01960, AT4G02090, AT4G02210, AT4G02300,
AT4G02317, AT4G02487, AT4G02555, AT4G02580, AT4G02610, AT4G02655, AT4G02715, AT4G02733, AT4G02740, AT4G02910, AT4G02930, AT4G03010, AT4G03038, AT4G03113, AT4G03170, AT4G03305, AT4G03420, AT4G03580, AT4G03695, AT4G03732, AT4G03800, AT4G03810, AT4G03811, AT4G03813, AT4G03816,
AT4G03820, AT4G03823, AT4G03825, AT4G03827, AT4G03911, AT4G03965, AT4G04140, AT4G04170, AT4G04190, AT4G04260, AT4G04280, AT4G04293, AT4G04313, AT4G04315, AT4G04316, AT4G04340, AT4G04392, AT4G04404, AT4G04408, AT4G04460, AT4G04480, AT4G04580, AT4G04600, AT4G04635, AT4G04655
